Olivopontocerebellar hypoplasia
Homo sapiens, Human Phenotype Ontology gene annotations

Hypoplasia of the cerebellum, pontine nuclei, and inferior olivary nucleus.

Identifier: HP:0006955
Parent terms: is a Cerebellar hypoplasia; is a Hypoplasia of the pons

Genes with this phenotype in their diseases (12):
- PMM2 (phosphomannomutase 2): PMM2-congenital disorder of glycosylation (OMIM:212065)
- RTTN (rotatin): Microcephalic cortical malformations-short stature due to RTTN deficiency (ORPHA:468631, occasional)
- PPP2R1A (protein phosphatase 2 scaffold subunit Aalpha): Houge-Janssens syndrome type 2 (ORPHA:457284, occasional)
- TSEN54 (tRNA splicing endonuclease subunit 54): Pontocerebellar hypoplasia type 4 (ORPHA:166063, frequent); pontocerebellar hypoplasia type 5 (OMIM:610204)
- POMT1 (protein O-mannosyltransferase 1): Congenital muscular dystrophy with cerebellar involvement (ORPHA:370959, occasional)
- GMPPB (GDP-mannose pyrophosphorylase B): Congenital muscular dystrophy with cerebellar involvement (ORPHA:370959, occasional)
- POMK (protein O-mannose kinase): Congenital muscular dystrophy with cerebellar involvement (ORPHA:370959, occasional)
- FKRP (fukutin related protein): Congenital muscular dystrophy with cerebellar involvement (ORPHA:370959, occasional)
- POMGNT1 (protein O-linked mannose N-acetylglucosaminyltransferase 1 (beta 1,2-)): Congenital muscular dystrophy with cerebellar involvement (ORPHA:370959, occasional)
- TOE1 (target of EGR1, exonuclease): Pontocerebellar hypoplasia type 7 (ORPHA:284339, frequent)
- POMT2 (protein O-mannosyltransferase 2): Congenital muscular dystrophy with cerebellar involvement (ORPHA:370959, occasional)
- ATXN2 (ataxin 2): Spinocerebellar ataxia type 2 (ORPHA:98756, frequent)
